GO term: tRNA-uridine aminocarboxypropyltransferase activity
Species: Rattus norvegicus
Database: Gene Ontology annotations
Description: Catalysis of the reaction: a uridine in tRNA + S-adenosyl-L-methionine = a 3-[(3S)-3-amino-3-carboxypropyl]uridine in tRNA + S-methyl-5'-thioadenosine + H+.
Identifier: GO:0016432
Parent terms: is a transferase activity, transferring alkyl or aryl (other than methyl) groups; is a catalytic activity, acting on a tRNA
Aspect: molecular function
Evidence codes: IBA biological aspect of ancestor; IEA electronic annotation; ISO sequence orthology; ISS sequence or structural similarity

Genes annotated directly (2):
- Dtwd1 (DTW motif tRNA-uridine aminocarboxypropyltransferase 1): enables, IEA; ISS; IBA; ISO
- Dtwd2 (DTW motif tRNA-uridine aminocarboxypropyltransferase 2): enables, IEA; ISO
